Organism: Homo sapiens
Source: Enrichr library DisGeNET
Set type: genes associated with a disease
Resource: https://www.disgenet.org

Genes (9):
- CYP11B1 (cytochrome P450 family 11 subfamily B member 1)
- RET (ret proto-oncogene)
- CYP11B2 (cytochrome P450 family 11 subfamily B member 2)
- PHOX2B (paired like homeobox 2B)
- GDNF (glial cell derived neurotrophic factor)
- EDN3 (endothelin 3)
- BDNF (brain derived neurotrophic factor)
- ASCL1 (achaete-scute family bHLH transcription factor 1)
- TLX3 (T cell leukemia homeobox 3)

Gene set: CCHS WITH HIRSCHSPRUNG DISEASE
